Curated Gene Ontology annotations of one organism
Evidence codes: EXP inferred from experiment

homoserine O-succinyltransferase activity (molecular function, GO:0008899)
- metXS (Homoserine O-succinyltransferase): enables, EXP PMID:28581482

Organism: Comamonas testosteroni KF-1
